Organism: Xenopus laevis
Source: Alliance of Genome Resources disease annotations
Evidence codes: IEA electronic annotation

Associated genes (2):
- atg16l1.S (autophagy related 16 like 1 S homeolog): implicated via orthology, IEA based on ATG16L1 (Hsa)
- atg16l1.L (autophagy related 16 like 1 L homeolog): implicated via orthology, IEA based on ATG16L1 (Hsa)

Disease: inflammatory bowel disease 10
An inflammatory bowel disease that has material basis in variation in the ATG16L1 gene on chromosome 2q37.
Identifier: DOID:0110885
Synonyms: ATG16L1-RELATED CONDITION; IBD10; inflammatory bowel disease (Crohn disease) 10
Parent terms: is a monogenic disease; is a inflammatory bowel disease
